Organism: Homo sapiens
Source: Harmonizome dataset HPO Gene-Disease Associations
Set type: phenotype
Association: gene-phenotype associations by mapping disease genes to disease phenotypes
Measurement: association by data aggregation

Genes (26):
ABCC9, ADAMTSL2, ATP7A, ATRX, B3GALT6, B4GALT7, CANT1, COL11A1, COL2A1, EIF2AK3, ERCC6, EZH2, FLNA, FUCA1, GALNS, GLB1, HSPG2, IDUA, MGAT2, RAB23, RBM8A, RPS6KA3, SHOX, SIL1, TGFB3,
XYLT1

Set: coxa valga
Coxa valga is a deformity of the hip in which the angle between the femoral shaft and the femoral neck is increased compared to age-adjusted values (about 150 degrees in newborns gradually reducing to 120-130 degrees in adults). (Human Phenotype Ontology, HP_0002673)
Link: http://compbio.charite.de/hpoweb/showterm?id=HP:0002673
